adipose tissue development
Homo sapiens, Gene Ontology annotations

The process whose specific outcome is the progression of adipose tissue over time, from its formation to the mature structure. Adipose tissue is specialized tissue that is used to store fat.

Identifier: GO:0060612
Parent terms: is a connective tissue development; part of animal organ development
Child terms with annotated genes: fat pad development (2)
Aspect: biological process
Evidence codes: IBA biological aspect of ancestor; IDA direct assay; IEA electronic annotation; IMP mutant phenotype; ISS sequence or structural similarity

Genes annotated directly (8):
- PGRMC2 (progesterone receptor membrane component 2): involved in, IMP PMID:28111073
- XBP1 (X-box binding protein 1): involved in, ISS
- DYRK1B (dual specificity tyrosine phosphorylation regulated kinase 1B): involved in, IMP PMID:24827035
- RORC (RAR related orphan receptor C): involved in, ISS
- VPS13B (vacuolar protein sorting 13 homolog B): involved in, IMP PMID:26358774
- GPR82 (G protein-coupled receptor 82): involved in, IBA
- LRP5 (LDL receptor related protein 5): involved in, IMP PMID:17680723
- SOX8 (SRY-box transcription factor 8): involved in, ISS

Genes annotated directly: involved in, ISS; IEA (5):
ABHD15, ARID5B, SH3PXD2B, SPTLC2, ZNF516

Genes annotated directly: involved in, IEA (9):
ACAT1, FTO, GUCA2B, HMGCS2, HRAS, OXCT1, PAXIP1, PPARGC1A, RASAL2

Shown not to apply (1):
- NAMPT (nicotinamide phosphoribosyltransferase): involved in, IDA PMID:17983582

Further genes annotated to more specific terms (2):
- CASR (calcium sensing receptor)
- DGAT2 (diacylglycerol O-acyltransferase 2)
